Disease: cough variant asthma
Species: Mus musculus
Database: Rat Genome Database disease ontology annotations
Description: A chronic asthma that is characterized by chronic nonproductive cough without shortness of breath.
Identifier: DOID:12323
Parent terms: is a chronic asthma
Evidence codes: IEP expression pattern

Genes annotated directly (3):
- Trpa1 (transient receptor potential cation channel, subfamily A, member 1): treatment, IEP PMID:32890712
- Trpv1 (transient receptor potential cation channel, subfamily V, member 1): treatment, IEP PMID:32890712
- Trpv5 (transient receptor potential cation channel, subfamily V, member 5): treatment, IEP PMID:32890712
